SLC2A4RG (SLC2A4 regulator)
Homo sapiens, ChEA3 tissue library, lymphatic

Content: genes co-expressed with the factor in samples of this tissue

Co-expressed genes (300):
POLRMT, MLLT1, SDF4, GNB2, DLST, RAB11FIP3, UBXN6, SMPD1, FKBP8, MAP3K11, NELFB, CLTB, SHARPIN, TRIP6, MAN1B1, LTBP3, PRKCSH, CC2D1A, MGAT4B, SCRIB, C11orf68, TMEM129, FAM219A, LMF2, SCAF1,
DDRGK1, MFSD12, TLE5, PLPPR2, NCLN, ZNF513, TIMM44, HYI, GUK1, TRIM8, MAP3K10, DVL1, SH3GL1, CCDC61, FAM50A, PLOD3, RUSF1, EVI5L, IFFO1, PPP1R12C, SGTA, NPEPL1, LZTR1, DUS1L, PEX14,
SLC25A28, ZNF598, RFNG, BTBD6, RNPEP, SLC35D2, MAP2K2, HMG20B, PPDPF, MAPKAPK2, ENTPD6, ZNF653, IL17RC, CCDC124, MYPOP, INO80E, GGT5, GPX4, SLC45A1, C1QTNF12, CTSF, HSPBP1, ZDHHC7, ZNF512B, CTDSP1,
RCN3, TSR3, CDC42EP1, ATN1, ZYX, PNPLA2, CCDC92, ZNF517, ZNF467, PTOV1, ADAM15, CENPB, UBE2J2, ATAD3A, HCFC1R1, PCDHGC3, WIZ, ATP6V0C, SLC39A13, NSMF, NTMT1, ZNF777, MAST2, DAP, HTRA1,
FAAP20, MAPRE3, BRI3, ZNF579, ITGB5, NHERF2, MARK4, SH3BP5L, CTB-50L17.10, MINK1, ADAMTSL5, RMDN3, MIR1199, XAB2, CRIP2, P3H3, TGFBI, ARHGDIA, TRAP1, MAP7D1, LMNA, FAM174C, SCNN1D, CDC34, IER5L,
RRAS, TCEA2, WBP2, TBC1D2, UBAC1, ATAD3B, CEBPB, ZNF444, PGAP6, TGFB1, TBKBP1, ERF, SSBP4, RRBP1, GIPC1, FBXO31, PCYT2, LEMD2, HRAS, CCDC9, RABAC1, BEX1, C1QTNF4, C8orf82, TRIM28,
CCDC85B, GGT7, PCBP4, ENDOG, ZNF787, SNPH, SAT2, PLEKHA4, EMD, ABHD17A, OLFM2, ANO7L1, SLC25A22, AAMP, CTU1, PAK4, UBALD1, IRAK1, CST3, MMP14, CSNK1G2, ECSIT, IPO13, MMP17, ZNF768,
ADIPOR2, CNOT12, EPN1, SLC2A8, MANBAL, STMN3, RP4-669L17.8, TMEM203, FBXL6, PRSS36, TPRG1L, MRPL4, CEP164, EML3, PLCB3, SLC38A10, CAPN2, INAFM1, KLF16, DOHH, EVA1B, C1orf122, UBE2M, RNPEPL1, IDUA,
TMEM161A, TRPC4AP, THRA, CIZ1, SRXN1, SIN3B, ECI1, IL11RA, GTF2F1, NUMBL, RTL5, RP11-343C2.11, FBRSL1, CTIF, SLC4A2, GPC1, TBC1D10B, RPS6KA4, VAT1, HPCAL1, ANXA11, PCOLCE, PMM1, PTDSS2, FAM89B,
ECHDC2, SOX12, POFUT2, SIGMAR1, SIRT2, SCYL1, ACBD4, CHMP4B, PTPRA, ACADVL, TMEM219, DEAF1, RANGAP1, PDLIM7, DOK4, RBM42, RNF187, NME4, MOGS, GPSM1, EPHX1, FXR2, ZFTRAF1, RP11-603B24.2, STK11,
MARVELD1, MEIS3, FZR1, ENTR1, CYTH3, PRRT1, AKAP8L, SREBF1, STX4, KIFC2, CDK20, TOM1, MTCH1, TSPAN17, ULK3, POMGNT1, GHDC, TSEN34, ANKRD24, GSK3A, STUB1, TSC22D4, CDO1, GPR150, LMTK3,
ZFPL1, PNMA1, MEN1, PCGF2, TMEM176B, PHC2, SLC27A3, CPTP, BCL3, DAZAP1, PTGES2, HSF1, KIF7, NFKBIB, GMEB2, PELP1, NR2F6, BTBD2, MAP3K6, NAGLU, LRRC73, ENTREP3, GNA11, VPS4A, ZNF703
